intraciliary transport involved in cilium assembly
Caenorhabditis elegans, Gene Ontology annotations

The bidirectional movement of large protein complexes along microtubules within a cilium that contributes to cilium assembly.

Identifier: GO:0035735
Parent terms: is a intraciliary transport; part of cilium assembly
Aspect: biological process
Evidence codes: IBA biological aspect of ancestor; IEA electronic annotation

Genes annotated directly (3):
- dyf-13 (Intraflagellar transport protein 56 homolog): involved in, IBA
- ift-74 (Intraflagellar transport protein 74 homolog): involved in, IBA
- xbx-1 (Cytoplasmic dynein 2 light intermediate chain 1): involved in, IEA; IBA
